Spinocerebellar ataxia type 41 ORPHA:458798
Homo sapiens, Enrichr library Orphanet Augmented 2021

Set type: genes associated with a disease
Resource: http://www.orphadata.org/

Genes (101):
COLGALT2, NEFM, CHN1, PURG, FRMPD4, RNF182, PNMA2, ZNF536, LRCH2, AKT3, RCAN2, COL25A1, DGKI, KCTD16, NAP1L3, ASTN1, PPFIA2, NLGN1, GRIA1, SCN2A, REEP2, SH3GL2, SCN8A, DCLK1, TMEM35A,
TRPC4, PTN, ZCCHC12, ADAM23, GUCY1A2, TMEFF2, ASXL3, ABCG4, ADGRB3, PYGO1, ANO4, DCLK2, KCNT2, CDH2, CLVS2, ZFHX4, DNAJC18, ROBO2, PCDH10, DENND2A, C11orf87, ILDR2, APBB1, GAP43, TCEAL7,
TRO, ADGRL3, ATRNL1, TRPC3, KCNC1, EPHA5, LRP1B, CSRNP3, OPCML, SNAP91, ADAMTS3, SERTM1, FMN2, MOXD1, RUNX1T1, ANK2, TRPC1, DZIP1, NCAM1, SLC35F1, GALNT13, RGS7, AMPH, SV2A, NEFL,
KIF5A, BRSK1, HFM1, DOK6, FAT3, IGDCC4, SHISAL1, TTLL7, CCDC136, TUB, CDO1, GRID2, SLITRK3, SNAP25, ADCYAP1R1, CACNA2D1, PLPPR4, POU3F2, KIAA0408, MAP1B, JAM3, TMEM200C, MTCL3, KIF5C, CSDC2,
SLIT2
